# GO0051222 positive regulation of protein transport

Organism: Mus musculus
Source: miEAA, miRWalk GO mature

microRNAs (11):
mmu-miR-125b-5p, mmu-miR-17-5p, mmu-miR-26a-5p, mmu-miR-297a-5p, mmu-miR-298-5p, mmu-miR-34b-5p, mmu-miR-351-5p, mmu-mir-483, mmu-miR-541-5p, mmu-miR-7b-5p, mmu-miR-9-5p
